Organism: Mus musculus
Source: Gene Ontology annotations
Aspect: biological process
Evidence codes: IDA direct assay; IEA electronic annotation; IMP mutant phenotype; ISO sequence orthology; ISS sequence or structural similarity

Genes annotated directly (5):
- Nfkbia (nuclear factor of kappa light polypeptide gene enhancer in B cells inhibitor, alpha): acts upstream of or within, IDA (occurs in macrophage) PMID:18261938
- Nod1: involved in, IDA PMID:27007849; ISS; IEA; ISO
- Ripk2 (receptor (TNFRSF)-interacting serine-threonine kinase 2): acts upstream of or within, IMP (occurs in macrophage) PMID:11894098 | involved in, IEA; ISO
- Xiap (X-linked inhibitor of apoptosis): involved in, IEA
- Zdhhc5 (zinc finger, DHHC domain containing 5): acts upstream of or within, ISO

GO term: nucleotide-binding oligomerization domain containing 1 signaling pathway
The series of molecular signals initiated by the binding of a ligand (such as a bacterial peptidoglycan) to a cytoplasmic nucleotide-binding oligomerization domain containing 1 (NOD1) protein receptor, and ending with regulation of a downstream cellular process.
Identifier: GO:0070427
Synonyms: NOD1 signaling pathway; nucleotide-binding oligomerization domain containing 1 signalling pathway
Parent terms: is a nucleotide-binding domain, leucine rich repeat containing receptor signaling pathway
